Organism: Sus scrofa
Source: Gene Ontology annotations
Aspect: molecular function
Evidence codes: IEA electronic annotation; ISS sequence or structural similarity

Genes annotated directly (4):
- FMO1 (flavin containing dimethylaniline monoxygenase 1): enables, IEA; ISS
- FMO3 (flavin containing dimethylaniline monoxygenase 3): enables, IEA
- FMO5 (flavin containing dimethylaniline monoxygenase 5): enables, IEA
- LOC100151788: enables, IEA

GO term: hypotaurine monooxygenase activity
Catalysis of the reaction: H+ + hypotaurine + NADPH + O2 = H2O + NADP+ + taurine.
Identifier: GO:0047822
Synonyms: hypotaurine dehydrogenase activity
Parent terms: is a oxidoreductase activity, acting on paired donors, with incorporation or reduction of molecular oxygen, NAD(P)H as one donor, and incorporation of one atom of oxygen
